# autosomal dominant congenital deafness with onychodystrophy

Organism: Homo sapiens
Source: Alliance of Genome Resources disease annotations
Evidence codes: IAGP association of genotype and phenotype; IEA electronic annotation

A syndrome that is characterized by autosomal dominant inheritance of congenital deafness and onychodystrophy and that has material basis in heterozygous mutation in the ATP6V1B2 gene on chromosome 8p21.

Associated genes (1):
- ATP6V1B2 (ATPase H+ transporting V1 subunit B2): implicated, IAGP | implicated via orthology, IEA based on Atp6v1b2 (Mmu)

Identifier: DOID:0080720
Synonyms: AUTOSOMAL DOMINANT DEAFNESS - ONYCHODYSTROPHY SYNDROME; congenital deafness, and onychodystrophy, autosomal dominant; DDOD; DDOD syndrome
Parent terms: is a autosomal dominant disease; is a physical disorder; is a syndrome; is a Malformed Nails; is a Deafness; is a Tooth Abnormalities
